basihyal cartilage
Danio rerio, ZFIN single-gene phenotypes, by affected structure or process

Pharyngeal arch cartilage that is median and is the anterior-most cartilage of the ventral hyoid arch. It chondrifies between the anterior tips of the ceratohyal cartilages, anterior to the first copula.

Identifier: ZFA:0001510
Parent terms: is a pharyngeal arch cartilage; part of ventral hyoid arch
Aspect: zebrafish anatomy

Genes whose perturbation gives this phenotype (43):
- pitx2 (paired-like homeodomain 2): (hypoplastic) WT + MO4-pitx2 ZDB-PUB-120207-8
- ids (iduronate 2-sulfatase): (deformed) WT + MO1-ids ZDB-PUB-090921-29
- unm_ty5: (absent) unm_ty5<ty5/ty5> ZDB-PUB-970210-29
- foxi1 (forkhead box i1): (decreased length) foxi1<m271/m271> (AB) ZDB-PUB-970210-31
- esco2 (establishment of sister chromatid cohesion N-acetyltransferase 2): (deformed) WT + MO1-esco2 ZDB-PUB-110609-59
- edn1 (endothelin 1): (deformed) edn1<tf216b/tf216b> (AB) ZDB-PUB-130711-1
- nansa (N-acetylneuraminic acid synthase a): (absent) WT + MO1-nansa ZDB-PUB-160524-3
- kmt2d (lysine methyltransferase 2D): (absent) kmt2d<zy59/zy59> (AB) ZDB-PUB-190904-3
- grhl3 (grainyhead like transcription factor 3): (aplastic) WT + MO2-grhl3 ZDB-PUB-140611-1
- mafbb (v-maf avian musculoaponeurotic fibrosarcoma oncogene homolog Bb): (bent) mafbb<zf3556/zf3556> (AB) ZDB-PUB-210407-42
- nkx2-5 (NK2 homeobox 5): (decreased size) WT + MO2-nkx2.5 ZDB-PUB-170122-1; (decreased size) nkx2.5<vu179/vu179> ZDB-PUB-170122-1; (decreased size) WT + MO2-nkx2.5 + MO4-tp53 ZDB-PUB-170122-1
- tfap2a (transcription factor AP-2 alpha): (decreased size) tfap2a<m610/m610> (AB) ZDB-PUB-970210-31; (decreased length) tfap2a<m610/m610> (AB) ZDB-PUB-970210-31; (decreased length) tfap2a<m780/m780> (AB) ZDB-PUB-970210-31; 3 more
- faf1 (Fas associated factor 1): (decreased length) WT + MO2-faf1 ZDB-PUB-110214-3; (decreased length) WT + MO1-faf1 ZDB-PUB-110214-3
- disc1 (DISC1 scaffold protein): (aplastic) WT + MO1-disc1 ZDB-PUB-081114-9
- rmrp: (absent) rmrp<zf3563/zf3563> ZDB-PUB-190627-12
- tp73 (tumor protein p73): (undulate) WT + MO1-tp73 ZDB-PUB-050105-1; (decreased size) WT + MO1-tp73 ZDB-PUB-050105-1
- sox9a (SRY-box transcription factor 9a): (aplastic) sox9a<tw37/tw37> + MO2-sox9a + MO3-sox9a ZDB-PUB-021030-1; (aplastic) sox9a<tw37/+> + MO2-sox9a + MO3-sox9a ZDB-PUB-021030-1; (aplastic) WT + MO2-sox9a + MO3-sox9a ZDB-PUB-021030-1
- gad1b (glutamate decarboxylase 1b): (asymmetrical) WIK + MO1-gad1b ZDB-PUB-180913-8; (determination of left/right symmetry disrupted) WIK + MO1-gad1b ZDB-PUB-180913-8
- marcksa (myristoylated alanine-rich protein kinase C substrate a): (decreased size) WT + MO3-marcksa ZDB-PUB-160825-7
- mef2ca (myocyte enhancer factor 2ca): (hyperplastic) mef2ca<tn213/tn213> ZDB-PUB-970210-30; (shape) mef2ca<tn213/tn213> ZDB-PUB-970210-30
- unm_tn20c: (absent) unm_tn20c<tn20c/tn20c> ZDB-PUB-970210-29
- unm_tt209c: (mislocalised ventrally) unm_tt209c<tt209c/tt209c> ZDB-PUB-970210-30
- fac: (absent) fac<tj13/tj13> ZDB-PUB-970210-29
- cyp26b1 (cytochrome P450 family 26 subfamily B member 1): (malformed) cyp26b1<sa2/+>; cyp26b1<sa3/+> ZDB-PUB-081022-34; (anterior region decreased width) cyp26b1<b1024/b1024> ZDB-PUB-171212-10; (anterior region hypoplastic) cyp26b1<b1024/b1024> ZDB-PUB-171212-10
- brpf1 (bromodomain and PHD finger containing, 1): (decreased size) brpf1<t20002/t20002> ZDB-PUB-080515-4; (aplastic) brpf1<t20002/t20002> ZDB-PUB-080515-4
- lit: (decreased size) lit<m181/m181> (AB) ZDB-PUB-970210-31; (mislocalised posteriorly) lit<m181/m181> (AB) ZDB-PUB-970210-31; (decreased size) lit<m433/m433> (AB) ZDB-PUB-970210-31; 1 more
- fgfr3 (fibroblast growth factor receptor 3): (ossification delayed) fgfr3<zf3388/zf3388> (AB) ZDB-PUB-200710-20; (columnar chondrocyte disorganized) fgfr3<zf3389/zf3389> (AB) ZDB-PUB-200710-20; (chondrocyte hypertrophic) fgfr3<zf3389/zf3389> (AB) ZDB-PUB-200710-20; 5 more
- disp1 (dispatched RND transporter family member 1): (aplastic) disp1<tm15a/tm15a> ZDB-PUB-091215-20
- gro: (mislocalised ventrally) gro<m643/m643> (AB) ZDB-PUB-970210-31; (mislocalised ventrally) gro<m752/m752> (AB) ZDB-PUB-970210-31
- ece1 (endothelin converting enzyme 1): (decreased size) WT + MO1-ece1 + MO4-tp53 ZDB-PUB-170122-1; (curved ventral) WT + MO1-ece1 + MO4-tp53 ZDB-PUB-170122-1
- pel: (mislocalised ventrally) pel<m207/m207> (AB) ZDB-PUB-970210-31; (mislocalised ventrally) pel<m202/m202> (AB) ZDB-PUB-970210-31
- clcn7 (Cl-/H+ antiporter 7): (oblique orientation) AB + MO1-clcn7 ZDB-PUB-190315-5
- h3-3a (H3.3 histone A): (absent) h3f3a<db1092/db1092> ZDB-PUB-121012-9
- ndst1a (N-deacetylase/N-sulfotransferase (heparan glucosaminyl) 1a): (decreased size) y1Tg + MO2-ndst1a + MO4-tp53 ZDB-PUB-150315-6; (decreased size) y1Tg + MO1-ndst1a + MO4-tp53 ZDB-PUB-150315-6
- unm_th9: (absent) unm_th9<th9/th9> ZDB-PUB-970210-29
- tgfb3 (transforming growth factor, beta 3): (aplastic) SING + MO1-tgfb3 + MO2-tgfb3 ZDB-PUB-100427-5; (aplastic) SING + MO2-tgfb3 ZDB-PUB-100427-5; (aplastic) SING + MO3-tgfb3 ZDB-PUB-100427-5; 1 more
- chd7 (chromodomain helicase DNA binding protein 7): (absent) chd7<iaf17/iaf17> ZDB-PUB-240314-5; (decreased width) chd7<sr5/sr5> ZDB-PUB-221227-3; (morphology) chd7<sr5/sr5> ZDB-PUB-221227-3
- nucleolin (nucleolin multifunctional protein): (absence of anatomical entity) ncl<hi2078Tg/hi2078Tg> (AB/TU) ZDB-PUB-220629-7
- foxd3 (forkhead box D3): (absent) foxd3<m188/m188> (AB) ZDB-PUB-970210-31
- hmgcs1 (3-hydroxy-3-methylglutaryl-CoA synthase 1 (soluble)): (absent) hmgcs1<vu57/vu57> ZDB-PUB-170708-5
- chn: (absent) chn<b146> (AB) ZDB-PUB-961014-987
- flc: (mislocalised ventrally) flc<m370/m370> (AB) ZDB-PUB-970210-31
- furina (furin, paired basic amino acid cleaving enzyme a): (shape) furina<tg419/tg419> ZDB-PUB-970210-30; (hyperplastic) furina<tg419/tg419> ZDB-PUB-970210-30; (shape) furina<td204e/td204e> ZDB-PUB-970210-30; 1 more
